microRNA set: flotillin complex
Species: Homo sapiens
Database: miEAA, miRPathDB GO Cellular component mature

microRNAs (3):
hsa-miR-214-3p hsa-miR-30a-5p hsa-miR-4765
